STAT4 (signal transducer and activator of transcription 4)
Homo sapiens, ChEA3, ARCHS4 co-expression library

Content: the 300 genes whose expression follows the factor's most closely across public RNA-seq samples

Co-expressed genes (300):
PRKCH RPL35AP22 B2M IL2RG SH2D2A APOBEC3G CD3E CD96 PCED1B BTG1 TRAC HLA-H SAMSN1 TRAV8-4 PYHIN1 MPZL3 LUZP4P1 PTPRC CD2 RHOF TRBC2 ZDHHC20P4 PTPRCAP CYTIP CD3D
TNFRSF9 PRF1 CD5 MED28P4 HLA-E CD3G CD6 CDC42SE2 PSMB8 CD247 TRAV8-2 IL7R CCL5 EMP3 GZMM TIGIT CD53 DAZAP2 RASSF5 ISG20 ITK LAT GPR171 RHOH OR5J1P
PSME2 TRAT1 LPXN SLA NKG7 IL10RA BATF TRAF3IP3 ARHGAP15 SH2D1A CLEC2D CST7 ARHGDIB HLA-J GMFG TRBC1 TNFAIP8 HLA-W TRBV11-3 TAGAP OASL PSME1 LCK LCP2 PSMB9
PTGER2 CLEC2B STK17B AKAP13 TSC22D3 IKZF1 SLAMF1 PSME2P2 SP100 PHF11 RPL9P32 CD52 IL32 FYN EEF1A1P14 CYLD CD28 CD48 TRBV30 CD7 TTC39C SEPTIN1 TNFAIP3 SCML4 SEMA4D
TAP1 GBP2 RORA RASAL3 ACAP1 STK4 NLRC3 CYTH1 ZAP70 EEF1A1P22 ARPC2 FLT3LG TRGV4 FYB1 EEF1A1P9 CTSW HCST PARP8 TRBV13 SH3BGRL3 ATP5F1EP2 CASP8 ANKRD44 SARAF S1PR1
P2RY8 HCLS1 SP110 TRAV8-6 TBC1D10C LY9 RPL21P7 TNIP3 IRF1 RNF125 STK17A LEPROTL1 HLA-K TRAF1 ZC3H12D EEF1A1P13 TRBV29-1 IL16 TRIM22 APBB1IP RAC2 FOXJ2 SELPLG TRBV7-8 TRBV7-2
DOK2 EEF1A1P8 RNF166 CD69 KLRC4-KLRK1 GPR65 IRF2 IRF9 ITGAL HMGB1P3 LAX1 PTPN7 CXCR3 CXCR4 PAG1 RNF149 IL2RB IL27RA SIT1 PPP3CC PVRIG SASH3 ARAP2 GPS2P1 PIK3IP1
EEF1A1P19 S1PR5 TRBV3-2 TNFRSF1B EEF1A1P28 TRBV5-5 PNRC1 CRTAM RELB TRBV6-1 IFIH1 SP140 FTH1P8 TRAV6 GIMAP7 DUSP2 GZMA JAK3 EEF1A1P11 TRBV11-1 ACTBP9 MCUB LIMD2 TRBV6-5 TRBV14
LCP1 HLA-G WIPF1 IFI35 EIF4A1P4 SLAMF7 ERN1 YWHAE KLRB1 THEMIS GZMB BTN3A1 BIN2 GIMAP5 RNF19A FTH1P4 SLAMF6 SYTL3 HSPA8P1 BTG1P1 DENND2D ARHGEF3 MYL12BP3 IL12RB1 TRIM38
HSPA8P8 KLRD1 PSMB10 SKAP1 PRKCQ MCOLN2 ICOS TRAV38-1 IFIT3 GIMAP4 TRBV2 TRGC2 SAMD3 OSTF1 UQCRFS1P1 CD8A P2RY10 PIM1 HSPA8P5 GNLY GVINP1 ZNF101 LAG3 NFKBIA CGAS
TAPBPL ARHGAP25 CREM EEF1A1P7 RASGRP1 SLFN12L N4BP2L1 CCR4 TRGV10 TRAV13-1 ADGRE5 SP140L CTNNA1 TRAV24 TNFSF14 KLRG1 DEF6 KLRK1 SWSAP1 CEACAM21 CD58 BIRC3 MYO1G EEF1A1P4 PRSS40A
HSPA8P20 YWHABP2 PARP12 PIM2 TRBV7-3 APOL6 PRR13P7 TRBV7-9 UBASH3A GZMH TAPBP TBC1D10A TRBV3-1 KCNA3 TRBV5-4 FXYD5 TRBV24-1 GSTK1 BMAL1 TRAV8-3 CD4 NLRC5 SIPA1L1 ID2 GPSM3
